G28681TP
Homo sapiens, Harmonizome dataset GlyGen Glycosylated Proteins

Link: https://glygen.org/glycan/G28681TP
Set type: glycan
Association: protein-ligand (chemical) associations curated from protein association studies
Measurement: association by literature curation

Genes (12):
ITGA3, IGHG2, FLT1, EPHA2, FSIP2, MAN2B1, MMRN1, STAB1, JAM3, ANPEP, ZNHIT6, ATRN
